AIN
Caenorhabditis elegans, WormBase anatomy annotations

Neuron class of two interneurons with cell bodies situated in the lateral ganglia.

Identifier: WBbt:0006815
Parent terms: is a interneuron; is a nerve ring neuron
Child terms with annotated genes: AINR (341); AINL (475)
Further genes annotated only to more specific terms: 415

Genes expressed here: enriched, WBPaper00061651 (77):
- ast-1 (Transcription factor ast-1)
- bre-2 (Beta-1,3-galactosyltransferase bre-2;Hexosyltransferase)
- C34B4.3 (G_PROTEIN_RECEP_F1_2 domain-containing protein)
- cab-1 (Protein cab-1)
- cah-4 (Alpha-carbonic anhydrase domain-containing protein)
- casy-1 (Calsyntenin C-terminal domain-containing protein;Secreted calsyntenin-1)
- CD4.1 (Transmembrane protein 119)
- ceh-5 (Homeobox protein ceh-5)
- cho-1 (High-affinity choline transporter 1)
- daf-28 (uncharacterized protein)
- dmsr-3 (G-protein coupled receptors family 1 profile domain-containing protein)
- egl-21 (Carboxypeptidase E)
- egl-3 (Neuroendocrine convertase 2)
- exp-2 (BTB domain-containing protein)
- F07G6.11 (ncRNA)
- F15H10.8 (DUF3485 domain-containing protein)
- F46A8.13 (ncRNA)
- F46C5.4 (uncharacterized protein)
- F46C5.7 (uncharacterized protein)
- F52H2.15 (Leucine-rich single-pass membrane protein 1)
- fbxl-1 (F-box/LRR-repeat protein fbxl-1)
- flp-19 (WANQVRF-amide)
- flp-32 (FMRF-Like Peptide)
- flp-34 (FMRF-Like Peptide)
- glb-7 (Globin domain-containing protein)
- gst-5 (glutathione transferase;putative glutathione S-transferase 5)
- H12D21.2 (uncharacterized protein)
- hil-3 (Histone H1.3)
- his-37 (Histone H4)
- ins-1 (Insulin-like peptide INSL5)
- ins-28 (INSulin related)
- K02F2.5 (Conserved secreted protein)
- K07D4.4 (Neuropeptide-Like Protein)
- lin-15A (Protein lin-15A)
- lin-15B (Protein lin-15B)
- M01H9.3 (uncharacterized protein)
- mihp-2 (Neuropeptide CCHamide-1)
- mua-3 (Transmembrane cell adhesion receptor mua-3)
- nlp-35 (Neuropeptide-Like Protein)
- nlp-80 (Neuropeptide-Like Protein)
- npr-16 (G-protein coupled receptors family 1 profile domain-containing protein)
- npr-2 (G-protein coupled receptors family 1 profile domain-containing protein)
- npr-29 (putative G-protein coupled receptor npr-29)
- nrsn-1 (uncharacterized protein)
- nssp-12 (Neuropeptide-Like Protein)
- nssp-15 (uncharacterized protein)
- nssp-3 (Neuropeptide-Like Protein)
- nssp-30 (AAI domain-containing protein)
- nssp-51 (Neuropeptide-Like Protein)
- nssp-58 (Protein quiver)
- nssp-6 (FIP (Fungus-Induced Protein) Related)
- nssp-62 (Neuropeptide-Like Protein)
- pgal-1 (putative peptidyl-alpha-hydroxyglycine alpha-amidating lyase pgal-1)
- pghm-1 (putative peptidylglycine alpha-hydroxylating monooxygenase 1)
- R12G8.1 (Phorbol-ester/DAG-type domain-containing protein)
- sbt-1 (Neuroendocrine protein 7B2)
- slo-2 (RCK N-terminal domain-containing protein)
- snt-4 (C2 domain-containing protein)
- sphr-1 (G-protein coupled receptors family 1 profile domain-containing protein)
- srw-88 (G-protein coupled receptors family 1 profile domain-containing protein)
- srx-2 (7TM GPCR serpentine receptor class x (Srx) domain-containing protein)
- sto-5 (Band 7 domain-containing protein)
- T10G3.8 (Cyclin-dependent kinase inhibitor)
- T22F3.11 (Major facilitator superfamily (MFS) profile domain-containing protein)
- tab-1 (Homeobox domain-containing protein)
- tyra-3 (G-protein coupled receptors family 1 profile domain-containing protein)
- unc-47 (Vesicular GABA transporter)
- Y116F11A.6 (CARD domain-containing protein)
- Y41C4A.17 (ncRNA)
- Y43F8B.20 (T20D4.11-like domain-containing protein)
- Y48G8AR.2 (FYVE-type domain-containing protein)
- Y53F4B.45 (ncRNA)
- Y57A10C.9 (G_PROTEIN_RECEP_F1_2 domain-containing protein)
- Y57G11C.46 (Serpentine Receptor, class T)
- Y7A5A.13 (uncharacterized protein)
- ZC13.10 (MARVEL domain-containing protein)
- ZC449.4 (Ac108)
